Organism: Homo sapiens
Source: GenCC gene-disease validity submissions

Genes (1):
- PITX3 (paired like homeodomain 3): strong (autosomal dominant, Labcorp Genetics (formerly Invitae)) PMID:9620774 PMID:10361984

Disease: cataract 11 multiple types
Identifier: MONDO:0012527
